Activated macrophage, Stomach
Mus musculus, CellMarker 2.0

Papers: Group 2 Innate Lymphoid Cells Coordinate Damage Response in the Stomach. Gastroenterology 2020 (PMID 32891625)
Tissue: Stomach
Condition: normal

Marker genes (1):
- Cd163 (CD163 antigen): experiment (PMID 32891625)
